Organism: Homo sapiens
Source: Harmonizome dataset PFOCR Pathway Figure Associations 2024
Set type: pathway
Association: protein-pathway associations extracted from figures in published literature
Measurement: association by literature curation

Genes (20):
LPL, SALL1, CD9, APOE, CSF1, CLEC7A, SPP1, TREM2, GPNMB, FABP5, LGALS3, CD68, AXL, CST7, CD33, MEF2A, MAFB, BAX, ITGAX, SMAD3

Set: PMC10309513__F2
Triggering receptor expressed on myeloid cells 2–apolipoprotein E signaling pathway in diseases (Pathway Figure Optical Character Recognition, )
Study: PMC10309513
Link: https://pfocr.wikipathways.org/figures/PMC10309513__F2.html
